Organism: Homo sapiens
Source: ChEA3 tissue library, osteoblast
Content: genes co-expressed with the factor in samples of this tissue

Co-expressed genes (300):
SUSD2, RIPK3, PAMR1, HOXA9, HOXC6, PSG1, HOXC10, ADCY4, HOXA7, KRT8P13, HOXC4, HOXC8, CTSB, HOXC5, HOXA2, SBSN, DMKN, IL7R, LEP, MYPN, PRR29, NFASC, MAPK3, NRN1, HOXA1,
RP11-536C10.5, EPB41L1, HOXA3, PTPRN2, CCN3, BARX1, HOXA10, RERGL, SVIL, SRGAP1, EPYC, CD68, PARP3, HOXC11, KRTAP1-5, ESRP1, RP11-324J13.1, HOXD9, ROS1, HOXA11, CX3CR1, RP11-231C18.3, VEPH1, HOXD8, CD40,
PRDM8, RAC2, SAMD12, HOXA4, FTH1P23, MTND2P28, SLC1A2, NUS1P1, KRT31, DPP4, PADI2, STARD5, RP11-544O24.2, AC098614.2, SH3BGR, CCDC74A, HOXA5, RPS2P48, NDUFC2-KCTD14, RP11-934B9.3, MYO18A, FTH1P3, FBLN7, JSRP1, DCANP1,
MTND4P12, HOXA10-HOXA9, LYNX1, AC006486.9, ANKRD2, HOXC9, RPS20P22, LHPP, SERPINE2, LDOC1, RPL36AP45, FTH1P4, AC009336.19, VIT, LDHAP7, MTND2P9, RP11-377D9.1, ELL2, BMS1P15, RP4-576H24.4, C1QTNF7, ECM1, VEGFC, FEM1AP2, APBB1IP,
EVX1, RP1-317E23.6, FAM86B1, HSBP1L1, SLC27A1, PDK2, ST13P13, CITED2, KLK5, RPSAP7, STEAP2, RNF24, KCNQ3, HNRNPA1P52, PSG4, SKAP2, TCEA3, ITGB2, PRCP, CASP8, SNX19P3, RP11-665C16.9, FHOD3, SUCLA2P1, FOXG1,
RELN, ZBTB38, SEMA3C, PAQR7, NPVF, AC005943.2, RAP1GAP2, PPL, FTH1P10, SLC66A1LP, PSCA, PITX1, FST, TM4SF20, BCL2L1, ACSS3, AC104534.3, DPP7, PSG3, LIMCH1, INPP4B, ALDH3B1, TCEA1P2, TMEM130, CABIN1,
ABCC11, TMEM35A, NT5DC1, RP11-278L15.6, MFSD6, TRGC2, RPL17P22, RP11-762I7.5, RP11-439L8.2, ACVR1B, RAPGEF3, RP11-77K12.1, ACKR4, ELFN2, EEF1DP1, RPL23AP58, MTCYBP7, HIP1R, CNN2P4, MAPRE1P1, RP11-326E7.1, CUL4B, FAM86FP, CES2, TNFRSF11B,
AC104843.3, MSR1, RPS4XP22, DRAM1, ATP2A3, LYPD6B, ARID3A, FOXR1, STXBP1, FRZB, IGFBP6, RPL36AP55, PYGL, SLC43A2, KCNS1, CCL28, PINK1, EEF1A1P12, PSG7, AOX1, ZBTB7A, AC069368.3, SIPA1L3, ZMYND8, RP11-889L3.4,
MOSPD3, COMP, AC008155.1, ECHDC3, RASA2, RPL12P38, DENND1A, RP11-267N12.2, XPC, NXPH3, FAM86HP, TOR4A, PSG9, CLIP3, EEF1A1P11, HOXD12, RP11-294L11.1, SHOX, HOXD4, UNC119, NAP1L1P1, RP11-566K11.2, BRD3OS, SYT12, SMARCC2,
CBX7, ODAD3, GOLGA6L11P, FRMPD4, RPL13AP23, MGST1, PFKL, RGL3, HOXC13, CPED1, SMG6, AC025335.1, OSBPL5, APOBEC3C, CALM3, TMEM94, RP11-543B16.2, NYNRIN, RBM17P2, RPS10-NUDT3, MTCO1P48, OR4K11P, RP11-158C21.3, SLC12A7, SLC16A2,
CTD-2530H12.5, EEF1A1P8, PODNL1, FTH1P2, GTF2F2P2, EEF1A1P16, FKBP8, AC003006.7, LDHAP3, HNRNPDP1, SHROOM3, RAB3B, ERGIC1, APH1B, RP11-474G23.1, JADE2, FGFR1, DKK1, LYRM9, LRPAP1, C3orf18, EPOR, SHOX2, CTA-313A17.3, SLC16A5,
HLA-E, RP11-436H11.1, DNAJC22, RPL23AP30, RP11-234A1.1, PARP1P1, CTC-435M10.3, CCDC89, USF2, ANKRD65, EEF1A1P5, MAST3, KIAA2013, NLGN1, CLDN11, SEMA4B, SAFB2, RP11-641D5.1, RP11-183G22.1, GPX1P2, GTF2IP13, CD80, HAVCR2, RP11-274B21.2, RP11-231C14.4

Transcription factor: LHX9 (LIM homeobox 9)
